# TAF15 (TATA-box binding protein associated factor 15)

Organism: Homo sapiens
Source: ChIP-Atlas target genes
Method: ChIP-seq peaks within 1 kb of the transcription start site, averaged over public experiments; at most 1,000 genes are listed

Genes ranked by mean peak score (1000):
SLC39A10, NUDT3, SEPTIN7, ALDH18A1, EPC2, STRBP, SLC25A25, NAIF1, DAGLA, HNRNPA2B1, MTRNR2L8, CBX3, GPR137, BAD, EIF4G2, MSMO1, WDTC1, DDX17, GSK3B, MTRNR2L2, ADARB1, C12orf57, DICER1, H4C12, H4C11,
GABARAP, H4C15, H4C14, RSF1, AAMDC, H2AC19, H2AC18, XPO7, H2AC11, H2AC21, H2AC20, MED23, H2BC21, PFN2, ABCC6, PMS1, ORMDL1, RUMY3, H3C15, H3C14, SRGAP2, IQSEC3, RUMY1, SRGAP2B, RUMY4,
WASF2, SPATC1L, DDX42, CCDC47, RPGRIP1L, FTO, XRCC5, H3C2, GTF2H2C, MSH4, SNAPC5, H2BC11, FLOT1, NFIB, STX16, CLTC, ZC3H6, GTF2H2C_2, NSFL1C, SRSF1, GTF2H2, SRGAP2C, RUMY2, FAM53C, CDC25C,
KANSL3, PEX3, ADAT2, TRPC4AP, WDR74, EXOSC6, RCC1, H2BC12, H2AC12, CHMP4A, MRPL53, RGPD2, RGPD1, METTL9, SNX16, NPAS4, RABGGTA, MTF2, TEFM, SCAND1, POLR3E, POLDIP3, POLR2J3, MIA2, H2BC18,
NBPF1, SLC24A1, INTS14, ZNG1E, NRL, HEBP1, SLC3A2, H3-3B, PCK2, ENOSF1, MOB4, MAN2C1, TMC7, EDC4, DDAH2, COMMD9, ALG1, USP49, H3C13, TMEM242, CCDC88A, MDP1, SCFD1, ZNG1B, ZNF335,
TOB2, H2BC14, H2AC14, CUL7, ZNG1A, H2BC17, H2AC17, CAPRIN2, RGS9, HEATR5A, TUBE1, FAM229B, TMEM230, H2BC13, H2AC13, PRDX1, CSKMT, C11orf98, HNRNPH1, HEXIM2, CDH24, MANBAL, MTRNR2L9, LRRC37A3, CPPED1,
ZNG1C, IMPDH2, IPO4, H3C3, PRKRIP1, PSMD3, PEX39, TMEM216, NOTCH2NLB, H1-4, ZNG1F, PSMF1, H4C2, SIRT4, SNX5, MGME1, SRSF6, MTIF2, TRAM2, MOV10L1, CEP43, HAAO, DCAF11, CTNNB1, B3GALT4,
SRSF7, RAD23A, DHRS4L1, ARL6IP1, SFXN5, DRG2, DHX8, ZNF76, IST1, KRABD2, CALM2, SLC35H1, NUBP1, ZBTB4, POLR2A, MRPL33, DVL2, NOTCH2, C14orf119, ACIN1, ZC3H10, WDR27, C6orf120, DCAF10, RGL2,
LSM2, UCKL1, ATP6V1G1, EIF1, LYRM1, DCUN1D3, ATXN2L, NOTCH2NLA, NOMO3, H1-2, WDR89, DPY19L4, H2BC4, H2AC6, ERGIC3, SLC50A1, MAP3K1, DHRS4L2, PSME3, HUS1, ZNF219, SRP54, PABPN1, DEF6, SAR1B,
SLX1B, SLX1A, BOLA2B, BOLA2, KLHL12, AP5S1, EEF1A1, TTI1, RPRD1B, PCBD2, PALB2, DCTN5, SEC23A, FITM2, AP1G2, NR1H3, ACP2, ETV4, NXF1, ARFGEF2, GGA2, CMTR1, PPP1R3C, SRSF3, NMNAT1,
LZIC, PLEKHM3, FANCI, FN1, NOMO1, EIF4A3, ZNF343, CHGB, CSE1L, RBM45, HECTD1, SACK1D, DTD2, SNTB2, KAT7, SLC9A8, TINF2, THUMPD1, KCTD18, PPP1R15B, PRICKLE4, FRS3, BOLA2-SMG1P6, HEXIM1, TRMT61B,
SERPINI1, PDCD10, ZNFX1, GSPT1, GORASP2, UNC50, NFU1, COA5, APOB, POMZP3, HEMK2, SP2, SNRPD3, PPP1R3D, GUCD1, FAM217B, SOD2, BRD2, ANKRD36B, MED15, TOMM6, ABCB6, LRRD1, ANKRD40, NRAS,
MRPS23, COX16, RPL3, IQUB, ALDH3A2, SMARCD2, FTCDNL1, BLOC1S5, MRPL58, BRMS1L, TDP2, RBL1, ACOT13, ID1, AAR2, STX18, AJUBA, VRK2, CASC3, C1GALT1, ZNF48, ZCCHC4, MDM2, SLC35B1, ATXN1L,
WASHC2C, SDR39U1, RABL2A, LPIN3, CFL2, RPL5, NOMO2, AKAP19, ZNF341, TUBA1B, ZER1, NPHP1, ZNF3, RAB5IF, KIAA1586, GEMIN7, SMPDL3A, TRIP12, REPS1, FBXO36, FAM228B, VPS28, TOP3B, THTPA, RABL2B,
MRPS31, REXO4, COMMD1, CCT4, GINS1, ZKSCAN2, PKIG, LYRM4, FARS2, ZFAND2B, HSPE1-MOB4, HSPE1, HSPD1, COPS7B, UBOX5, SNX11, FASTKD5, DIDO1, PCIF1, PSMC5, FTSJ3, ABHD4, ZNF451, XKR7, TMEM41A,
CBX1, RGPD8, RGPD6, RGPD5, VSNL1, EMC9, PLK1, NABP1, PLA2G12A, RPIA, FRA10AC1, PRCP, LRP6, HAUS4, ZCCHC3, TACO1, NOTCH2NLC, FEM1B, RPS20, LOC102724951, LOC102724843, LOC102724219, CRYM, ARHGEF12, RUSF1,
AMZ2, MEMO1, BAG2, RPL19, CST3, ZCWPW1, RPS12, MEPCE, ZNF337, TAOK2, TP53I3, ATMIN, RMND5A, PKP4, NFKBIA, YJU2B, TUBG2, ACTN4, RPN2, MROH8, PHF1, WDR11, UBFD1, EARS2, CYSTM1,
ANKRD17, CDK5RAP1, N4BP1, FERMT1, CUL9, TATDN3, NSL1, H4C5, ATAT1, SYNRG, STXBP6, SLC44A1, PET117, KIF22, KAT14, WFDC3, PDZD9, DNTTIP1, RTKN, PSMG4, IL18R1, CRLS1, RPS3, ARFGAP2, MRPL21,
IGHMBP2, IDE, ACAT2, SNRNP200, MRPL17, EDEM2, PSMA6, AGK, NDUFB2, FAM133B, TM9SF1, FIS1, WASHC5, TNFRSF21, PA2G4, NSMCE2, REXO5, GID8, ERI2, ATP5F1E, ADPGK, LDAH, ZNF124, TRMT11, ATG16L1,
ASF1B, NFE2L2, TMEM186, SLC7A6OS, PRMT7, PMM2, CDK12, ZFP64, NPB, MTERF1, HMGCS1, VAMP5, ZNF436, PDE7A, PPP4C, KATNA1, TOMM34, SMIM26, MAPK8IP3, CTBS, C6orf47, MAZ, NDUFAB1, HDDC2, DHRS4,
DHDDS, ANKRD36C, TTC4, TMEM14A, STMP1, SOCS5, RSAD1, FTH1, SNRPB, APPBP2, ITGAV, B3GAT3, PFDN4, MRPL44, PCCA, NDUFA10, PPIL4, PHOSPHO2, CFAP210, ZNF609, TSC1, TLK1, GFI1B, BMS1, AARS2,
STAM2, EXOC6B, BOLA3, POMK, ENTPD6, PELI1, XRN2, RTF2, PHF3, DNMT3A, AMMECR1L, TRIM27, METTL5, ARHGAP5, TSEN15, RBM12, CPNE1, PDE11A, C18orf32, POLR3D, SRXN1, RAB5B, KNOP1, GPT2, FAM177A1,
ATXN7L2, ATF7-NPFF, ATF7, SMYD5, KMT2D, NRSN2, CCN2, TRIM39, HSD3B7, ANGEL1, NOP9, LRP10, KCNH1, DHRS1, ALKBH3, PARP8, CLK1, CDK5RAP3, ZSCAN12, NDE1, EIF2D, DNAJC25-GNG10, DNAJC25, CCNL1, AGMAT,
ACOX3, MRPL40, HIRA, TUFT1, NFATC3, MYH7B, GSS, WASHC2A, ATF7IP, ANKRD36, NUF2, COA3, CNTD1, ASH2L, NRBP1, UBE2D3, SNF8, TSN, TUBG1, RETREG3, PRMT5, KDM3B, SREK1, IDH1, DARS1,
WASHC1, NOL11, DHRS12, IDUA, HNF4A, SCARB1, RIOK1, CAGE1, ANKEF1, NKIRAS2, HINT3, H2BC5, PDRG1, KANSL1, DDX1, ATP6V0D1, TTF2, NAE1, HIBCH, DCK, TRIP4, TMEM18, SUPT3H, CYP27A1, LRPPRC,
TIMCC, CEP20, C1QBP, SLC38A12, RBBP6, NAT9, STAT1, RALY, LATS2, WWOX, TGOLN2, MPHOSPH10, MCEE, DNAJC9, MARCHF7, HOMEZ, ANKAR, NEURL2, MFSD1, CTSA, PXYLP1, POLR2J2, LMTK2, KCTD13, CEP63,
ANAPC13, ADGRG6, RPL22L1, RALGAPA1, MAD2L1BP, KDM4A, BAG6, RASL11A, NAA20, MRPL45, MARF1, KMT2A, CIPC, BSCL2, BECN1, RIOX1, PIGO, ICE2, CNEP1R1, VARS2, SLF2, NAGK, TRDMT1, TNRC6A, NUP58,
BUD13, TCF20, NOL4L, CNPPD1, ZNF771, RPL13, NOP2, TBC1D13, MAT2A, LSM11, GPCPD1, ETFDH, CYCS, C4orf46, TTPAL, RWDD1, PRPF6, GOSR2, TRMT6, RPL10A, MCM8, CSNK2A1, ATP5MC2, TRIB3, WHR1,
SOS1, NOL10, DXO, CDKN2AIP, SLC25A21, PLSCR1, NEK9, COG2, IL11RA, HDHD2, EIF3C, ZNF408, SYS1, KLHDC4, EAPP, ARHGAP1, AMACR, NT5DC1, NDUFS7, LRRC37B, HM13, SERINC3, CHUK, AATF, UBC,
RAD50, PTPN2, HERPUD1, PLPP5, USP32, MAVS, INAFM2, DMAP1, TMEM101, PRKAR1A, H2BC15, H2AC15, COA6, SPTSSA, ROMO1, NFS1, FBXW2, TOP1, NDUFS3, KBTBD4, CCZ1B, DYNLT2, KDM8, H4C3, ERMARD,
CDC73, TMEM222, SULT1A4, SULT1A3, PPIL1, MRPS15, BAZ1A, HNRNPA0, H2AX, STK4, FUS, TOMM22, MDM4, SLC35B3, RRN3, PUM1, DNAJB1, SRCAP, LOC730183, LATS1, FAM227B, DTWD1, HBS1L, ERMP1, DSN1,
DENR, VKORC1, RPAP1, PARG, CCDC34, TMX4, PIGH, CPSF6, UQCC2, SH3D19, RABIF, MAPKAP1, KPNB1, FAM86B1, CHMP4B, TRAPPC12, NHLRC1, NEU1, MAPK1IP1L, CUEDC2, CENPN, UGDH, TNPO1, PCMTD2, CRBN,
CCDC43, AASS, SF3A3, MTRF1L, LIMS1, RPS29, RAD54L, PIP4K2B, JUNB, ZNF148, WTAP, TVP23B, SPRED1, GARS1, TRIAP1, RBM28, RAB32, GDF5, DDX19A, COPS8, CEP250, ARHGAP22, TMEM14B, PSMC3IP, MRPL37,
CYB5R5, ATAD2, LDHA, ARHGEF3, SMIM12, NUP188, MRPL39, DOLK, NCBP3, LPCAT3, DTWD2, PHAF1, STC2, POU2F1, POR, NCSTN, MOGAT1, EIF3CL, EEF2K, DST, COPA, BEND6, SCNN1G, RTEL1, NUTF2,
CENPT, ACYP2, YIPF3, TNIP1, SNX6, SLC39A11, POLR1C, PCTP, PCNA, H3C4, AFTPH, ZNF624, TUBD1, TMEM223, SCD, RPS6KB1, RIF1, ITGB1, RTN4, MAPRE2, HACL1, H4C8, DHX9, BTD, ABCF1,
USP40, TWNK, MRPL43, ECHDC1, BPTF, ZNF181, YWHAB, SMN2, SMN1, SLC5A6, POLR2C, MRPL10, MIPOL1, LRRC46, DDIT4, CPSF1, CHMP3, ATRAID, C2orf69, P4HA1, NME1-NME2, NME1, E2F4, UTP4, TMEM150A,
LONP1, DERPC, CHTF8, CATSPERD, AHCY, ZC3H18, TTC31, TMCO6, TAF9, RAD17, PGBD1, NDUFA12, CCDC142, AK6, SLC9B1, SEC11A, RAD52, PHACTR4, MPV17, GCFC2, WDR12, EIF3B, DDRGK1, CARF, WIPF2,
TMEM179B, RNFT1, EPM2A, DBI, CCP110, C2orf76, MTRFR, THUMPD2, SMIM8, RMI2, KIZ, GMCL1, C6orf136, BIRC6, TIGD1, PARP4, KIF16B, KDM1A, FAM110A, EIF4E2, CDK4, ZBTB45, RPS21, NCOA7, MRPL52,
LENG8, DNMT1, DDX50, ARIH1, ZNF778, TRIP11, TGM2, OXA1L, ING5, GPX1, UBE2Z, TERF2, SGF29, RC3H2, RBP4, PTS, PPIA, LMAN1, GHITM, CDS2, CCDC144A, BBS2, ARL17B, ARL17A, AIG1,
UEVLD, OMA1, DDX5, DAB1, NFAT5, MAN1B1, CWC25, SNX17, RRP36, PSMD12, LTV1, LSR, G2E3, EIF2B4, PMS2, MTCH1, FBXO30, CENPBD1P, AIMP2, PCCB, GMFB, BTRC, ADAM22, ZNF121, SRA1
